ATPase activator activity
Dictyostelium discoideum, Gene Ontology annotations

Binds to and increases the activity of an ATP hydrolysis activity.

Identifier: GO:0001671
Synonyms: ATPase stimulator activity
Parent terms: is a molecular function activator activity
Aspect: molecular function
Evidence codes: IBA biological aspect of ancestor; IEA electronic annotation

Genes annotated directly (3):
- ahsa (activator of Hsp90 ATPase family protein): enables, IEA; IBA
- DDB_G0280889 (hypothetical protein): enables, IEA
- gtf2h4 (TFIIH subunit): enables, IEA

Genes annotated directly: enables, IBA (4):
DDB_G0282313, DDB_G0291568, ddj1, dnajc19
